RNF123 (Homo sapiens): relations recorded in MSigDB transcription factor motif sets

RNF123 has its expression controlled by AHR; GATA1; NRF1; SP1; VDR.